Organism: Sus scrofa
Source: Gene Ontology annotations
Aspect: cellular component
Evidence codes: IEA electronic annotation

Genes annotated directly (2):
- ADAM8 (ADAM metallopeptidase domain 8): located in, IEA
- VPS13C (vacuolar protein sorting 13 homolog C): located in, IEA

Further genes annotated to more specific terms (1):
- SYT5 (synaptotagmin 5)

GO term: dense core granule membrane
The lipid bilayer surrounding a dense core granule.
Identifier: GO:0032127
Synonyms: dense core vesicle membrane
Parent terms: is a secretory granule membrane; part of dense core granule
Child terms with annotated genes: neuronal dense core vesicle membrane (1)
